Organism: Homo sapiens
Source: Harmonizome dataset GO Molecular Function Annotations 2015
Set type: molecular function

Genes (11):
APOC2, DGKQ, PDPK1, NEFL, LMNB1, WAS, SNCA, PAFAH1B1, SELE, PTPN11, PRKCZ

Gene set: phospholipase binding
Interacting selectively and non-covalently with any phospholipase, enzymes that catalyze of the hydrolysis of a glycerophospholipid. (Gene Ontology, GO_0043274)
Link: http://amigo.geneontology.org/amigo/term/GO:0043274
